Organism: Homo sapiens
Source: Harmonizome dataset DisGeNET Gene-Phenotype Associations
Set type: phenotype
Association: gene-phenotype associations curated from genetic association studies
Measurement: genetic association by data aggregation from genome-wide association and other genetic association studies

Genes (18):
ADAM17, CARD14, CIB1, CTSB, CTSC, ECM1, EGFR, IL17RA, IL1RN, IL36RN, IL7, JAK3, LPIN2, PSTPIP1, SLC39A4, STING1, TMC6, TMC8

Gene set: Pustule
A small elevation of the skin containing cloudy or purulent material usually consisting of necrotic inflammatory cells. (Human Phenotype Ontology, HP_0200039)
Link: https://www.disgenet.org/browser/0/1/0/C0241157
